Organism: Homo sapiens
Source: MSigDB 2026.2.Hs, GO biological process

Members (12):
CD81 HAVCR2 HLA-DMB ICAM1 ITGAL LGALS3 LGALS9 LILRB1 PLXNA1 SEMA6D TREM2 TYROBP

Gene list: GOBP_T_CELL_ACTIVATION_VIA_T_CELL_RECEPTOR_CONTACT_WITH_ANTIGEN_BOUND_TO_MHC_MOLECULE_ON_ANTIGEN_PRESENTING_CELL
T cell activation via T cell receptor contact with antigen bound to MHC molecule on antigen presenting cell
Exact source: GO:0002291
